Organism: Homo sapiens
Source: Harmonizome dataset GeneSigDB Published Gene Signatures
Set type: PubMedID
Association: gene-PubMedID associations by PubMedID of publication reporting gene signature
Measurement: association by data aggregation

Genes (286):
MAPKAPK2, NID1, DCTN5, BAK1, UBE2K, NETO2, ZNF337, MSMO1, RNF13, ACTA2, CAP1, GCH1, NSMCE4A, NTAN1, MLF2, GPR137, HMBOX1, GNG4, SRF, MDFI, MRPL2, CNOT8, FSCN1, TM9SF3, TRAM1,
HEY1, MTMR2, NFIB, AGFG1, SNX13, ANXA3, CAPN5, RPP30, DBI, EHF, BHLHE40, RPL31, DCTPP1, KPNA3, DNAJC16, RNF10, HECTD4, CHTOP, CYRIB, PTBP1, PRSS3, SSR1, DHX29, SRRM1, EDF1,
KPNA6, MTMR11, RBM39, GMFB, EIF5, ARHGDIA, RNF14, TAC3, RNF34, RNGTT, LCMT2, FADS1, NDST1, DCUN1D4, LZTFL1, CD46, PTP4A1, SMAD2, CEP55, HOPX, LTA4H, SNX7, PWP2, PSMD12, NDUFA9,
HMOX2, SIX2, LDB1, KCNN1, PITRM1, TRAPPC4, RAB26, MAPKAP1, JAG2, ECPAS, SREBF2, LMO4, ARL6IP4, GRPEL1, HMGCS1, AP2A2, ARPC4, HSPA8, FAAH, ATP1B3, LSM3, RYBP, ATP5MG, PEX11A, ACTG2,
LGALS4, YWHAZ, PDSS1, NASP, TASP1, GSPT1, PHF3, KLF5, API5, TPP2, ABCC3, CDK8, KLHDC3, GRK6, ACTR3B, RNF7, LARP4, SLC25A5, MAPK1IP1L, MLH1, PGAM1, YWHAE, SLC29A1, HMGCS2, MAPK9,
THBS4, ACRV1, EI24, HTATIP2, NDUFAB1, NKX3-1, NUDT21, SIRPB2, GRAMD1B, TOMM40, INPP5B, PEBP1, ZNF106, LOXL2, NDUFAF4, SCUBE2, RRBP1, ARMC1, RNF6, TMX2, GNPDA1, MYO1D, TFF3, GOLPH3, AKR1A1,
GNA11, ALDH9A1, ASAP1, TMSB15A, CLIP1, MRPL13, HSD17B11, MAPK1, KLK10, H3-3B, CYP27A1, MLX, FRG1BP, PLCB3, IDI1, MRPL35, PPAT, ARAF, PPP2R3C, FCGBP, CDH5, CANX, FAM174B, USP14, CLCA1,
RESF1, AKT1, SIVA1, R3HDM2, BGN, UGT2B17, MARCKS, UBE2L3, CDK20, VEZF1, PRRX1, PPP2R5D, SNX19, ABLIM1, KMT5B, COL10A1, DHCR7, UQCRC2, RCHY1, MRS2, ACP1, G3BP1, SPEN, POMP, MST1,
RSU1, TMED5, MEA1, CEACAM6, HNRNPUL2, PPP2R5C, DLAT, DTYMK, RNPEPL1, OGFOD3, TMEM50A, WIZ, TMEM14B, SEPTIN2, SUB1, COL4A6, ATP5PB, CHPF2, SEPTIN10, MRPS6, MRPL49, CILP, RABIF, CCZ1B, ROR1,
CEACAM5, EIF4E2, POLR3K, DBP, TBCC, RFC3, TPD52, ZMYND11, AGR2, DCK, GRSF1, CYP51A1, RAC1, DNAJB12, SLC12A2, RAB5B, ISCA1, DLG1, S100P, ZCCHC8, TKTL1, FADS2, STX7, TRAPPC9, UBE4B,
RPA3, ZNF292, SSX2IP, ASF1A, TMEM259, YIPF3, DHRS9, MB, YIPF6, DICER1, SRSF3, TMEM161A, CAMK2N1, PPP1R26, TIMM10B, ALMS1, PCGF3, GPX2, PHKA2, CKLF, INTS12, PIGR, CCN3, CYB5B, CEACAM7,
TSR1, ACTB, KCTD5, LIPA, CCNG2, INHBA, PLEC, ABCB7, DHRS11, B3GNT2, RGP1

Gene set: 19294737-SuppTable2
Study: PMID:19294737
Link: http://genesigdb.org/genesigdb/signaturedetail.jsp?signatureId=19294737-SuppTable2
